# protein-containing complex organization

Organism: Canis lupus familiaris
Source: Gene Ontology annotations
Aspect: biological process
Further genes annotated only to more specific terms: 1070
Evidence codes: IEA electronic annotation

Any process in which macromolecules aggregate, disaggregate, or are modified, resulting in the formation, disassembly, or alteration of a protein complex.

Genes annotated directly: involved in, IEA (4):
- UVRAG (UV radiation resistance associated)
- VAMP8 (vesicle associated membrane protein 8)
- PLEC (plectin)
- CKAP5 (cytoskeleton associated protein 5)

Identifier: GO:0043933
Synonyms: protein complex subunit organisation; protein complex subunit organization
Parent terms: is a cellular component organization
Child terms with annotated genes: protein-DNA-RNA complex organization (1); nuclear pore organization (11); protein-containing complex disassembly (109); protein-containing complex remodeling (16); protein-containing complex assembly (957); protein-DNA complex organization (102); protein-lipid complex organization (23); protein-RNA complex organization (261)
